Organism: Rattus norvegicus
Source: Rat Genome Database disease ontology annotations
Evidence codes: ISO sequence orthology

Genes annotated directly (2):
- Nppa (natriuretic peptide A): ISO from OMIM
- Scn5a (sodium voltage-gated channel alpha subunit 5): ISO from ClinVar PMID:23424222

Disease: atrial standstill 2
A heart conduction disease that is characterized by a transient or permanent absence of electrical and mechanical atrial activity and has material basis in homozygous mutation in the NPPA gene on chromosome 1p36.
Identifier: DOID:0080663
Synonyms: ATRST2
Parent terms: is a autosomal recessive disease; is a heart conduction disease; is a Atrial Dilation and Standstill
